abnormal skeletal muscle mass
Mus musculus (genes given as human orthologs), Harmonizome dataset MPO Gene-Phenotype Associations

anomaly in the physical bulk, or total amount of matter contained within skeletal muscle (Mammalian Phenotype Ontology, MP_0004817)

Link: http://www.informatics.jax.org/searches/Phat.cgi?id=MP:0004817
Set type: phenotype
Association: gene-phenotype associations from phenotyping studies of knockout mice
Measurement: association by various assays depending on phenotype

Genes (97):
- AGRN (agrin)
- ALS2 (alsin Rho guanine nucleotide exchange factor ALS2)
- AR (androgen receptor)
- BARX2 (BARX homeobox 2)
- CACNA1S (calcium voltage-gated channel subunit alpha1 S)
- CACNA2D2 (calcium voltage-gated channel auxiliary subunit alpha2delta 2)
- CACNB1 (calcium voltage-gated channel auxiliary subunit beta 1)
- CAPN3 (calpain 3)
- CHAT (choline O-acetyltransferase)
- CHRNE (cholinergic receptor nicotinic epsilon subunit)
- CLCN1 (chloride voltage-gated channel 1)
- CLP1 (cleavage factor polyribonucleotide kinase subunit 1)
- COL12A1 (collagen type XII alpha 1 chain)
- COL6A3 (collagen type VI alpha 3 chain)
- DES (desmin)
- DLL1 (delta like canonical Notch ligand 1)
- DMD (dystrophin)
- DNAJC5 (DnaJ heat shock protein family (Hsp40) member C5)
- DNM2 (dynamin 2)
- DOCK1 (dedicator of cytokinesis 1)
- EFEMP1 (EGF-like fibulin extracellular matrix protein 1)
- EIF2AK4 (eukaryotic translation initiation factor 2 alpha kinase 4)
- ERCC1 (ERCC excision repair 1, endonuclease non-catalytic subunit)
- FBN2 (fibrillin 2)
- FLNC (filamin C)
- FOXN1 (forkhead box N1)
- FST (follistatin)
- GAA (alpha glucosidase)
- GAB1 (GRB2 associated binding protein 1)
- H6PD (hexose-6-phosphate dehydrogenase/glucose 1-dehydrogenase)
- HOXC10 (homeobox C10)
- HRC (histidine rich calcium binding protein)
- HSPG2 (heparan sulfate proteoglycan 2)
- IGHMBP2 (immunoglobulin mu DNA binding protein 2)
- INHBA (inhibin subunit beta A)
- INHBB (inhibin subunit beta B)
- INPP5K (inositol polyphosphate-5-phosphatase K)
- INSR (insulin receptor)
- ITGA7 (integrin subunit alpha 7)
- ITGB1 (integrin subunit beta 1)
- LAMC1 (laminin subunit gamma 1)
- LBX1 (ladybird homeobox 1)
- LDB3 (LIM domain binding 3)
- LEP (leptin)
- MCOLN1 (mucolipin TRP cation channel 1)
- MEOX2 (mesenchyme homeobox 2)
- MET (MET proto-oncogene, receptor tyrosine kinase)
- MSTN (myostatin)
- MTM1 (myotubularin 1)
- MTOR (mechanistic target of rapamycin kinase)
- MUSK (muscle associated receptor tyrosine kinase)
- MYH1 (myosin heavy chain 1)
- MYH4 (myosin heavy chain 4)
- MYOG (myogenin)
- NACA (nascent polypeptide associated complex subunit alpha)
- NDRG1 (N-myc downstream regulated 1)
- NF1 (neurofibromin 1)
- NMNAT2 (nicotinamide nucleotide adenylyltransferase 2)
- NOS1 (nitric oxide synthase 1)
- NOTCH3 (notch receptor 3)
- PARL (presenilin associated rhomboid like)
- PAX7 (paired box 7)
- PCSK1 (proprotein convertase subtilisin/kexin type 1)
- PIK3CA (phosphatidylinositol-4,5-bisphosphate 3-kinase catalytic subunit alpha)
- PLA2G6 (phospholipase A2 group VI)
- POLG (DNA polymerase gamma, catalytic subunit)
- PPARGC1A (PPARG coactivator 1 alpha)
- RPS6KB1 (ribosomal protein S6 kinase B1)
- RRM2B (ribonucleotide reductase regulatory TP53 inducible subunit M2B)
- RYR1 (ryanodine receptor 1)
- SCN4A (sodium voltage-gated channel alpha subunit 4)
- SCYL1 (SCY1 like pseudokinase 1)
- SEC61A1 (SEC61 translocon subunit alpha 1)
- SELENON (selenoprotein N)
- SGCG (sarcoglycan gamma)
- SIX1 (SIX homeobox 1)
- SKI (SKI proto-oncogene)
- SLC18A3 (solute carrier family 18 member A3)
- SLC2A4 (solute carrier family 2 member 4)
- SLC6A6 (solute carrier family 6 member 6)
- SOD2 (superoxide dismutase 2)
- SRPK3 (SRSF protein kinase 3)
- TBX15 (T-box transcription factor 15)
- TCAP (titin-cap)
- TCF15 (transcription factor 15)
- TP53 (tumor protein p53)
- TRAF2 (TNF receptor associated factor 2)
- TRDN (triadin)
- TRIM55 (tripartite motif containing 55)
- TTN (titin)
- TTPA (alpha tocopherol transfer protein)
- UBR1 (ubiquitin protein ligase E3 component n-recognin 1)
- VCP (valosin containing protein)
- VEGFA (vascular endothelial growth factor A)
- WASF1 (WASP family member 1)
- WFIKKN1 (WAP, follistatin/kazal, immunoglobulin, kunitz and netrin domain containing 1)
- WFIKKN2 (WAP, follistatin/kazal, immunoglobulin, kunitz and netrin domain containing 2)
